Organism: Gallus gallus
Source: Gene Ontology annotations
Aspect: biological process
Evidence codes: IEA electronic annotation

Genes annotated directly (3):
- TBX3 (T-box transcription factor 3): involved in, IEA
- BMP2 (bone morphogenetic protein 2): involved in, IEA
- TBX2 (T-box transcription factor 2): involved in, IEA

GO term: cardiac jelly development
The process whose specific outcome is the progression of cardiac jelly over time, from its formation to the mature structure. The cardiac jelly is an acellular gelatinous matrix secreted by the myocardium and plays a central role in the septation of the heart.
Identifier: GO:1905072
Synonyms: heart cardiac jelly development
Parent terms: is a tissue development; is a animal gross anatomical part developmental process; part of heart development
